DNA-templated transcription initiation
Homo sapiens, Gene Ontology annotations

The initial step of transcription, consisting of the assembly of the RNA polymerase preinitiation complex (PIC) at a gene promoter, as well as the formation of the first few bonds of the RNA transcript. Transcription initiation includes abortive initiation events, which occur when the first few nucleotides are repeatedly synthesized and then released, and ends when promoter clearance takes place.

Identifier: GO:0006352
Synonyms: DNA-dependent RNA polymerase complex assembly at promoter; DNA-dependent transcription, initiation; DNA-templated transcription, initiation; initiation of DNA-dependent transcription; initiation of transcription, DNA-dependent
Parent terms: is a RNA biosynthetic process; part of DNA-templated transcription
Child terms with annotated genes: DNA-templated transcription open complex formation (1); DNA-templated transcriptional start site selection (1); transcription initiation at RNA polymerase I promoter (27); transcription initiation at RNA polymerase II promoter (175); transcription initiation at RNA polymerase III promoter (26); transcription initiation at mitochondrial promoter (4); transcription preinitiation complex assembly (78)
Aspect: biological process
Evidence codes: IBA biological aspect of ancestor; IDA direct assay; IEA electronic annotation; NAS non-traceable author statement

Genes annotated directly (11):
- NAT14 (N-acetyltransferase 14 (putative)): involved in, NAS PMID:10873651
- NCOA6 (nuclear receptor coactivator 6): involved in, IDA PMID:10567404
- TAF4 (TATA-box binding protein associated factor 4): involved in, IDA PMID:9603525; IEA
- TAF7 (TATA-box binding protein associated factor 7): involved in, IDA PMID:9603525
- SMARCA5 (SNF2 related chromatin remodeling ATPase 5): involved in, IDA PMID:9836642
- TAF10 (TATA-box binding protein associated factor 10): involved in, IDA PMID:9212049; IDA PMID:9603525; IEA
- TAF12 (TATA-box binding protein associated factor 12): involved in, IDA PMID:9603525; IEA
- TAF5 (TATA-box binding protein associated factor 5): involved in, IDA PMID:9603525
- TAF6 (TATA-box binding protein associated factor 6): involved in, IDA PMID:9603525
- TAF13 (TATA-box binding protein associated factor 13): involved in, NAS PMID:9695952
- RSF1 (remodeling and spacing factor 1): involved in, IDA PMID:9836642

Genes annotated directly: involved in, IEA (11):
BRF2 CRCP POLR1F POLR2D POLR2G POLR3H TAF1 TAF1L TAF4B TAF9 TAF9B

Genes annotated directly: involved in, IEA; IBA (5):
GTF2B, BRF1, TBP, TBPL2, TBPL1

Further genes annotated to more specific terms (198):
POLR2I, ESR1, TAF11L5, APOBEC1, POLR1G, TFB1M, GTF2F1, MED18, LINC02218, RBM14, PRMT3, GTF3C3, INTS5, GTF2H3, RBBP5, GTF2E1, MED24, INTS10, KDM5A, POLR2K, PADI2, MED14, GTF3C5, HEMK2, POLR3E,
KAT2B, POLR2F, WBP2, CDK9, OGG1, CDK7, TET2, ZNHIT1, INTS4, INTS8, TAF11L3, GTF2A2, POLR3K, INTS13, TET3, SMARCA4, GTF2E2, EGR1, POLR1D, ARID1A, ELOA, VPS72, GTF3C2, TAF11L12, TAF8,
MYOCD, NFKBIZ, MED30, EP300, TFB2M, MED6, ASH2L, ATAD2B, MED21, POLR3C, ARID5B, INTS1, APOBEC2, POLRMT, POLR3D, TAF11L8, TAF11L6, TAF1B, PPP2CA, MED28, POLR2H, GTF2F2, INTS3, GTF2A1L, POLR2A,
RRN3P2, KAT8, POLR2C, MEN1, BDP1, TAF6L, NOC2L, RBX1, POLR2E, ATAD2, UBTFL1, POLR3A, POLR2L, POLR3F, PPARGC1A, INTS7, TFAM, INTS2, ATF2, DPY30, INTS9, MED7, ARMC5, ELOB, GTF2A1,
TAF11L4, E2F3, PPP2R1A, GTF2H1, TET1, CCNH, GTF2H5, TAF11, KDM1B, ERCC3, PHF2, UBTFL6, MAZ, SPI1, GTF3C6, MED17, ERCC2, TAF11L11, MED10, TAF1C, GTF2H2C, CAVIN1, USP21, MED31, TRMT112,
POLR3B, CTCFL, APOBEC3F, UBTF, MED8, MED1, ARID1B, POLR3G, GLYR1, POLR2B, MNAT1, MED23, WDR5, INTS15, E2F2, FAM47E, EP400P1, INTS12, GTF2H4, TAF2, SIRT7, MED25, SMARCB1, TAF3, POLR1E,
SPHK2, TAF11L7, SMARCD1, KMT2A, TP53, INTS11, POLR1C, INTS6, APOBEC3A, GTF3C4, POLR2J, MED22, MED11, TAF7L, BAZ2A, POLR1A, MED29, POLR1H, TAF11L10, TAF11L14, GTF3C1, KAT7, MED26, SNAPC5, RRN3,
MED4, MED15, POLR2M, MED19, GTF2H2, ELOC, SGF29, POLR1B, MED20, TAF11L9, APOBEC3C, TAF11L13, APEX1, INTS14, RRN3P1, AICDA, MED27, TAF11L2, MED16, DR1, BRD7, MACROH2A1, MED9
